Glaucoma
Homo sapiens, Harmonizome dataset DISEASES Text-mining Gene-Disease Association Evidence Scores 2025

An ocular disease, occurring in many forms, having as its primary characteristics an unstable or a sustained increase in the intraocular pressure which the eye cannot withstand without damage to its structure or impairment of its function. The consequences of the increased pressure may be manifested in a variety of symptoms, depending upon type and severity, such as excavation of the optic disk, hardness of the eyeball, corneal anesthesia, reduced visual acuity, seeing of colored halos around lights, disturbed dark adaptation, visual field defects, and headaches. (Dictionary of Visual Science, 4th ed). Increased pressure in the eyeball due to obstruction of the outflow of aqueous humor. (Experimental Factor Ontology, EFO_0000516)

Set type: disease
Association: gene-disease associations from automated text-mining of biomedical literature
Measurement: association by text-mining

Genes (1944):
MYOC, WDR36, CYP1B1, LOXL1, OPTN, POU4F1, TGFB2, RBPMS, FOXC1, LTBP2, TMCO1, PAX6, CA2, SIX6, OPN4, CNTF, CA1, PITX2, ATOH7, TGFB1, BDNF, POU4F2, LTBP3, PTGFR, RHO,
CA13, ASB10, FN1, TNF, CA14, CA5B, CA12, CA5A, IL6, CA7, EDN1, CA8, IL1B, ADAMTS10, FBN1, CA6, ELN, FOXE3, NGF, CAV2, CA3, GPNMB, LMX1B, PLEKHA7, RPE65,
INS, ALB, NTF4, AIF1, CYP24A1, GAS7, GFAP, SRBD1, CASP3, VSX2, TBK1, ADAMTS17, CCN2, MMP9, CA9, BEST1, HEYL, FGF2, AKT1, PRSS56, SNCG, MFRP, CDS1, PCMTD1, CRYGS,
GAPDH, CCL2, COL8A2, RHOA, CFH, CAV1, IL1A, CRYBB2, SLC1A3, THY1, CA4, ANGPTL7, NEFL, CXCL8, ACTB, GDNF, RLBP1, ROCK1, CRYAA, SIX1, APOE, ACE, KERA, IFNG, COL11A1,
PXDN, NMNAT2, SARM1, MMP2, BCL2, ADORA3, IL10, APP, CRX, CYCS, GMDS, PXDNL, CPAMD8, TYRP1, FNDC3B, GNAQ, MYH14, ABCA4, MTOR, RBP3, CRYBB1, JUN, TIMP1, HSPB1, ICAM1,
LOX, GLIS3, OPTC, NMNAT1, NTRK2, OCRL, ARMS2, HIF1A, HSPB2, RCVRN, GLUL, IGF1, SLC4A11, MAOB, NOS3, TRPV4, PIK3CG, TLR4, ZNF469, CLU, PIK3CB, PIK3CD, PDE6B, EGF, COCH,
MMP3, ARHGEF12, TRPV1, PIK3CA, SLC4A4, HSPB3, CRP, CDKN2B, PGF, OLFM2, AFAP1, BAX, MAOA, RPGR, MMP1, AQP1, ROCK2, PITX3, GJA1, TLCD5, ABCA1, NFKB1, TP53, IL17A, HMOX1,
OCM, TMEM98, DCN, CD4, HSPA4, IL4, SOD1, TDRD7, C1QA, PLAT, TIMP2, TJP1, B3GLCT, ACHE, THBS1, GPX3, GJA8, COL4A1, ANGPT1, CTNNB1, ACKR1, FGF7, OTX2, BMP4, IL2,
ADAMTSL4, TEK, DNTT, TTR, REN, OSCAR, CRYGD, COL18A1, PTGS2, COL1A1, CRYBA1, CASP1, TXNRD2, EFEMP1, CRYBB3, RBFOX3, STAT3, ADRB2, VEGFB, SH3PXD2B, GPX7, ARR3, GPX2, GPX5, GPX6,
FGF8, KDR, BCHE, AGT, GPX8, OLFM3, TGFBR3, SERPINF1, ATXN2, SMAD2, FGF9, RS1, FGF18, C3, TGFB3, SLC1A1, EPO, EPDR1, FLT1, CASP8, NFE2L2, SAG, FGF5, SIRT1, CRYBA4,
FGF16, IL18, ANGPT2, FGF10, FGF17, FGF4, MAPK3, FGF6, FGF22, SIX3, FGF3, FGF20, GJD2, GAP43, EDNRB, RAB8A, LACRT, SNCA, SMAD3, NTF3, ISL1, MAF, NR3C1, VEGFC, HSP90B1,
VTN, CRYAB, NLRP3, VSX1, PRPH2, LCN1, CX3CR1, IL13, DPM2, FBLN5, TMTC2, PRKCA, CD44, TMTC1, PTGER3, SERPINE1, LTBP1, POU4F3, IL5, CEP290, CREB1, NES, CTRB2, GSTM1, CTRB1,
TIMP3, BFSP1, AXL, COL5A1, ENPP2, ITGAM, TGM2, NTRK1, BCL2L1, PLG, SOX2, NR2E3, GADD45G, POU6F2, CALB1, CD68, MIP, SFRP1, AKR1B1, CCNDBP1, ANXA5, CXCL10, PECAM1, EDNRA, KRT12,
MTHFR, CDKN2A, SELE, SQSTM1, CASP2, PPARG, PTPRC, BFSP2, LYVE1, FBN2, PRKACA, NGFR, TXN, OLFM1, TAC1, LTF, PRKACG, PRKACB, MAPT, NEFH, HSPA5, BMP7, MBP, GJA3, SPTAN1,
DNAH8, VCAM1, EDN2, CHAT, KLF4, BECN1, KRT3, CALM3, SIGMAR1, GSK3B, POMC, ADORA2A, FOS, CNR1, SOD2, SLC6A2, SPP1, NOS1, CD8A, CALML5, PIK3C3, CALML3, CRYGB, NDP, CALB2,
CALML6, CALML4, MOG, GLB1, FASLG, HTT, KEAP1, OMG, FGF13, CASP9, FAAH, FLT4, TUBB3, CCL5, CRYBA2, NOS2, SRC, DDIT3, CYP2D6, FOXC2, MERTK, SPARC, VCAN, NRL, PTEN,
CFL1, OPA3, ELP4, COL2A1, CDH5, GPR55, TNFRSF1A, KCNJ10, HSP90AA1, LINGO1, LOXL2, LUM, SBF2, HSP90AB1, TGFBI, NARF, TYR, XBP1, TBC1D17, ELOVL5, MGP, ATG5, PTGER2, CFL2, DNM1L,
DLG4, HGF, ZC3H11B, FERMT2, HSPA1B, PPIG, RNASEH2B, IFNA1, NF1, S100B, CNGA3, MFN2, MMP14, MFAP2, EIF2AK3, GCG, ADAMTS8, CCL3, GPATCH3, ATF6, KNG1, MYC, RPGRIP1, CSF2, CX3CL1,
CFB, LIMK1, MVB12B, CARD10, RDH5, COL8A1, GNA11, MAP3K5, CAPN2, TLR2, USH2A, PIEZO1, CALCOCO2, RNASEH2C, CDH17, IFNB1, OCLN, USE1, VCP, CD300C, EYS, VEGFD, SAMHD1, PTPRB, ENO2,
CDC7, SLC1A2, COL1A2, PDE6A, A2M, LHX2, MAP3K12, PTGDS, TARDBP, VEZF1, CCK, ACE2, NMNAT3, PRDM5, GSR, MAPK8, PPARGC1A, MAP1LC3B, SOX11, CDC42, CD34, GPT, CNGB1, GPR18, FOXO1,
TGFBR1, TRPV2, EFNA5, ABCC5, TRPM3, LOXL3, CAPN1, CCL4, PINK1, DR1, EGFR, SLC17A6, SYP, SERPINA6, MUC5AC, GNAT2, RTN4, CXCL12, SOCS3, PROX1, PRKN, GREM2, CCL11, CNGB3, VCL,
GAN, BMP2, AGTR1, GRIN2B, PRPF31, COL4A2, VIP, BGN, PVALB, PTGER4, PSEN1, IFNA2, TRPA1, DKK1, CAPN5, SLC23A1, KCNK2, PAX2, SMAD7, LYZ, TRPM8, SHH, BEST2, C4A, OPN1SW,
NRN1, POU5F1, VIM, CACNA1A, LOXL4, BCL2L11, TANK, AQP5, SMAD9, DOCK3, MEIS2, FZD4, RNASEH2A, HTR1A, FBLN2, HDAC9, GRM6, GUCY1B1, SLC23A2, GUCA1C, PTGER1, UBE4B, SMAD4, GRIN2A, TAX1BP1,
LIF, ADCYAP1, NT5E, BMP8A, CBS, C1S, GUCY2D, ERN1, ALDH7A1, SRD5A3, CFI, NGB, CYBB, KCNMA1, ATP4A, NLRP1, PIEZO2, NOX4, ATP12A, PADI2, ADAMTSL1, DPYSL2, LGALS3, SEMA3A, CP,
CDH2, CRYGC, ENG, MYD88, SVEP1, MGLL, C1QB, PPP1R12A, PLXDC2, LYZL1, TRIM31, PPARA, KCNA3, GRK1, FUS, OPN1MW, HMGB1, CDKN1A, TPM3, CALCRL, ESR1, RTN4R, ATF3, TRIM8, TGFBR2,
WFS1, DSG1, GLDN, NEUROD1, ATF4, NFKBIA, CYP1A2, XIAP, CHI3L1, IFIH1, PRPF8, PARL, TRPM1, MYRF, HMGCR, STMN2, AIPL1, MAG, EFEMP2, BMP1, NXNL1, TREM2, CRYGA, CALCR, PRR4,
POSTN, CACNA2D1, TLR3, COL3A1, RMC1, NPY, AQP7, AQP9, NEFM, C1R, CYP3A4, ADAMTSL2, TSPO, PDE5A, ANXA1, F2, SERPING1, APOB, RIPK1, TFRC, VAX2, GPR158, RBMS3, FMOD, POMT1,
ITGB1, VWF, NOG, TH, NAPEPLD, FANCC, CXCL1, DCDC1, LRP5, MAP3K13, TFAM, LEP, MAP1A, LRAT, HSPG2, P2RY6, GSDMD, ATG7, TMBIM4, ST18, MTMR2, ASCL1, GLIS1, SLC1A7, ARRB2,
PFN1, CSF3, DAG1, TULP1, P3H2, CD200, GREM1, P2RY12, PLEK, CKB, GLP1R, ADAMTS4, CDH6, LRP2, LAMP1, C10orf53, PLEK2, ZP4, GRIA2, TBL1X, STAT1, CD59, DES, IMPG1, CKMT1B,
OCA2, CHM, CERKL, CDH1, GRK7, EDN3, BMP8B, XDH, RIPK3, SPARCL1, SERPINA1, THBS2, IL3, ROM1, SST, FGF1, CXCR4, MAPK14, FYCO1, MPO, WT1, NOD2, HPGDS, ARRB1, SLCO6A1,
SLC4A10, CKMT2, CKM, PCNA, TMEM119, TXNIP, LIMK2, ACAN, COL4A3, APBB2, APOA1, H3C12, ENO1, CYP46A1, PTGS1, PANX1, KCNG4, ADRB1, CTSS, CD86, SRF, RDH12, MAP1B, PXN, H3-4,
CLDN5, H3C13, MITF, POMT2, LIN28A, CCR2, H3-5, LTBP4, C9orf72, FBLN1, MYOCD, IRF3, TFAP2A, TIE1, PON1, AGER, H3-3B, PARP1, HCCS, POTEF, OLFML3, OR11L1, CYP1A1, HTR2A, VDAC1,
SLC17A7, TFAP2B, PDGFRB, MMP12, LAMA2, TSPAN12, POMGNT1, SCGB1D1, GSTM3, IL9, HLA-B, PDPN, JAK2, TSPAN10, NQO1, ITGA9, IKBKG, RERE, CTSD, ADAR, HSD11B1, FOXO3, RFTN1, APAF1, AQP3,
EXOC2, DICER1, P2RY2, TRPC1, DPP4, C3AR1, CST4, IL7, F3, ZNF644, WNT3A, EIF2AK2, MFN1, GNAT1, RASA1, ISL2, CDK5, C4B, GLCCI1, CTSB, B2M, RAX, OPN1LW, IBTK, FLNA,
INPP5B, IL33, ICE2, ADCY10, NYX, FIS1, MLKL, HLA-DRB1, GSN, PDE6C, VIPR2, SERPINC1, TMEM263, CYP2C9, ARG1, COL5A2, EFNB2, TRPC6, CALR, VAV2, SLC4A7, MAPK9, UBQLN2, C1QC, ADORA1,
APOD, UCP2, TRPV3, TXN2, ICA1, COL15A1, BACE1, SLC17A9, EGR1, ALDH3A1, SCGB2A1, GHRL, SEMA6A, CCND1, MMP13, STC1, SAA1, RAPGEF3, RHOB, LAMC1, MYO7A, CD80, CD55, HRH1, IRGC,
ATG12, TBC1D21, GUCA1B, GPX4, SAA2, MRTFB, CSF1R, ZEB1, COMT, ULK1, MAPK13, CD63, NEUROG2, RBFOX1, COL4A4, FOXP3, LYST, PBK, TGFA, GRIA1, LAMA1, IFNA17, ADIPOQ, ADA, ADAMTS2,
CHRDL1, PDZD11, ITPR1, EP300, CREBBP, RAB11A, ESR2, IMPG2, LOXHD1, TIMP4, SOX9, GUCA1A, MAPK11, MMP7, RABIF, CAST, NOX1, SYN1, INSR, PMEL, HTR2C, CHST6, FMNL2, ELOVL4, DDIT4,
PDGFB, SERPINA3, PTK2, RP1L1, NTRK3, SLC2A1, TNFRSF10A, NPPA, VAX1, CNGA1, ELANE, ALS2, COL9A1, C5AR1, ZMAT4, CD40, IGF1R, LTA, HSPD1, VAV3, ITGAX, HDAC3, CXCL9, IFNA5, NAMPT,
HEY2, IFNA13, IFNA21, GSTP1, DGKG, VLDLR, GRIA4, METTL23, MMP10, PEX5, IFNA16, ABCG2, IFNA7, IFNA10, IFNA14, NTN1, IFNA6, SCO2, IFNA8, WNT7B, IFNA4, IKBKB, JAK1, P2RX7, CYP2C19,
OLIG2, P2RY4, SLC4A5, FSCN2, MFAP1, CNR2, CANX, COL4A5, FEM1C, IL20RB, PTGDR, CDHR1, EZR, NID1, MAB21L1, TNFAIP6, KIT, EPHA2, SCARB1, COL9A2, AGBL1, GUCY1A1, RARB, ADAMTS3, MAP2K1,
ZNF408, IL15, DKK2, SIRT3, IL1RN, HSPA8, BRAF, MAPK12, SORD, CYP26A1, CDC42BPA, BMP6, REL, PRDX2, IDUA, CYLD, EPAS1, AKAP13, S1PR2, GPR143, COL9A3, FYRD1, OVOL2, MPDU1, FRZB,
RAPGEF4, AKR1C3, NR3C2, CIAO3, OTP, CTBP2, MBL2, RPS6KB1, SCN8A, H6PD, DRD2, NKRF, IL22, DTWD2, RDX, MYL2, TFEB, SMAD6, XPOT, ADRB3, DMD, CD46, CCR5, BAMBI, RELA,
LPAR1, NOTCH1, NANOG, PRDX6, RHOC, SOX10, RNF24, AIM2, PIP, BNIP3L, RAMP2, ARSB, ITGB2, LRP1, ILK, AHR, HDAC6, CAMSAP3, CRYGN, G6PD, HSPA1A, KRT13, SLC4A8, SALL1, DNMT1,
GCLC, FOXD3, DUSP1, LCN2, EIF2S1, MEGF10, RAB3GAP1, MYLK3, PRTN3, CD9, ITPR3, HTR2B, ADD3, GABARAPL2, HLA-A, NFE2, NBR1, GPR179, ATG3, HBEGF, MB, SLC45A2, PRL, SLC6A3, KCNV2,
EFNB1, GJC1, NCAM1, WNT5A, C5, MAP1S, GTF3A, AGPAT1, CACNA1F, GDF15, NLRC4, GRIK1, EIF1AX, ADD2, COL6A2, ATG16L1, MSN, CASP7, HSF4, FSTL4, MRC1, S100A4, IL1R1, GDAP1, ENTPD1,
FLNB, LIM2, SERPINH1, FURIN, FKBP5, ISLR2, ERBB2, GABARAPL1, OGG1, AGO2, ELAVL3, PTPN11, CDKN1B, RDH8, FOXN4, FOXF2, TSC22D3, SNAP25, AQP12A, GNB2, NLRP12, CXCL11, ACTA2, CNBD1, GABARAP,
CNTFR, MAB21L2, PLCE1, SELP, BNIP3, IL11, PKM, PDE6H, CST3, EFNB3, GPR119, CDH11, RXRA, EPOR, CD19, TRAF6, PDE7B, CADM1, LDLR, FIG4, MRTFA, PARK7, MIF, TRPM4, GJB6,
ANK2, CGAS, GJB2, CD81, ALDH1A3, RASGRF1, PDC, CCL21, LIPC, TOMM20, ALCAM, FAM180B, MAPK1, SNAI1, MAP2K4, OPN5, GRN, PTF1A, FKTN, CTNND1, NMRK1, SCIN, SDF4, IFT172, HSD11B2,
DUOX1, GRIN1, ANG, OGN, GRIN3A, LMNB1, SCARB2, CSF1, ECEL1, ADM, MGAM, ALDH1A1, SLC16A8, SLC1A6, ADAMTS18, MAP2, LEFTY2, COL11A2, PTPRZ1, CD163, EPHA1, SNRNP200, XPR1, DMXL1, CD200R1,
GRIN2D, GSTM5, DOLK, RD3, CISH, COL6A1, TRPC5, TNFRSF1B, AGRN, SLC39A5, TNFSF13B, OPA1, DCT, NRP1, VAPB, ZIC2, CD36, CTRL, HNF4A, ARNT, HSPA12A, ADD1, CARTPT, TLR9, CGNL1,
CFP, GRM5, HPRT1, COL12A1, CCN1, SLC18A3, PDGFRA, IDO1, EMCN, BMP3, ATM, MAP1LC3A, SLCO2A1, PSEN2, MANF, SIRT6, SI, HDAC2, ANXA8, SBF1, NDUFS4, SLC9A1, IRS1, GDPD3, PRKG1,
GNB3, SLC16A12, PTX3, NTM, RP9, APOA2, HTRA1, LY96, DNAJB1, KLHL7, SLC6A6, SOD3, GDPD1, AVP, BSG, S100A6, RAB12, HRK, CNTNAP2, STRA6, EPHA4, SNCB, CD47, CASP14, RAB5A,
LGALS4, ID1, WNT1, ENTPD2, AQP6, BIRC6, APOA4, LRP6, KCNK4, CADM2, TBKBP1, PLA2G2A, GALNS, SLC5A2, ACO2, ATG4B, PLAU, LRPAP1, FBN3, HDAC1, CETP, CFTR, CFAP410, ASB7, CTLA4,
ADRA1A, RB1CC1, STT3A, TMEM248, ARHGAP1, ABHD12, NAXE, TF, CYP39A1, GC, NCK2, ENTPD8, SNPH, MFGE8, FST, C14orf39, RET, IMPDH1, SRY, ADRA2A, CD274, GNGT1, CLOCK, NFATC1, PRPF3,
MMP8, ANK1, ANK3, ADAM17, PDCD4, NAAA, GDF11, LRRK1, APEX1, NRTN, FADD, PRDX1, PDE4A, RIC8B, RUNX2, MYCBP2, METRN, PFDN2, TYROBP, ABCB1, PROM1, SYN2, MTR, PDE6D, CYP4V2,
CDH23, LRRK2, UTP6, AGTR2, DNAJC3, SERPINF2, ARG2, UBC, TNFAIP3, LAMA4, VIPR1, FGFR2, CDK2, FOXP2, HBB, FBLN7, HTR3D, ENTPD3, ECM1, DNASE1, CD40LG, SORT1, OPRPN, PCSK1, KRT76,
IL16, CTSV, PKD2, ZNF280D, COL6A3, MPDZ, LAMB1, LAMB2, SUCLG2, RPTOR, SETX, CDKN3, EI24, ALK, FCGR3B, S100A8, SLC30A3, EARS2, CHUK, EYA1, APLN, PDGFC, HAMP, PRCD, PIKFYVE,
ATG13, BLNK, MYLK, TMEM126A, PIK3C2A, YWHAZ, GCNT2, FXN, SDC1, SP1, IGFBP3, PDGFA, PLCB4, TSLP, ANXA2, CHMP4B, BCAS3, JAG1, ABCC8, KLK3, KCNJ13, FCGR3A, CXCL5, CRH, PPARD,
ADAM10, P4HA2, IRAK1, CDK4, ENO4, CXCR3, UCHL1, HCLS1, RHOD, ATP1A4, RASSF3, OAT, SYN3, TCHP, SYK, RELB, KCNK3, ABHD6, TNFSF11, EGFLAM, CFAP298-TCP10L, B4GALT7, ATP1A1, SIRT2, TERT,
CYP27A1, ITK, GAD1, OXT, NPHP4, CTH, TSHR, OLFML2A, TCF4, IQCB1, C8B, MGST1, ADCYAP1R1, ZNRD2, CFD, RMDN2, DUOX2, IL6R, NAPRT, UBL4A, FUNDC1, ATG14, RFLNA, ALDH1A2, AZGP1,
FAS, LNX1, C8G, GLIS2, EFNA3, SOX3, IGFBP2, ECE1, PRKCB, KLC1, PHC3, CYP26C1, XRCC1, SMOC2, VDAC2, NPLOC4, KRT15, CLSTN1, DHFR, DHDDS, WNT2B, MEF2A, LGSN, BMP5, LDHA,
AANAT, KCNQ5, HSPB8, GPT2, CAMK2A, GALC, SPHK1, FYN, SCP2D1, FOXG1, CD38, YAP1, H2BC21, ANTXR1, CCL20, SDC4, SYT1, APOC3, PRNP, TBP, CHST14, ABCB4, SERPINI1, CTTN, OXCT1,
TMPRSS2, TMEM182, MME, TET1, FKRP, LGALS9, BGLAP, PNPLA2, PYCARD, OLFM4, CISD2, MECP2, AQP11, DROSHA, TOPORS, ATP1A3, DHFR2, CCL17, TP53INP1, RHOG, CFHR1, PEPD, OLR1, SHISA6, PSMB8,
RELN, RPL13A, SLC2A3, NRCAM, MET, C8A, MAVS, FAM161A, BRCA1, LRTOMT, KITLG, NUBP2, ERVW-1, EYA2, CHD7, RDH11, TMEM114, LAMP2, B3GALNT2, NEO1, EPHB4, ATG101, AMBRA1, CLDN1, CMA1,
IGF2, CAMK4, GDF6, KCNH2, SLC2A4, ETS1, ALDH2, MEFV, BIRC5, TRPC4, MVD, ROBO2, BBC3, ARF3, DNAJC24, DEFB108B, P2RY13, CCL22, THBD, CMSS1, MDM2, KIF21A, MT1E, CCL7, WNT10A,
PI3, GRIFIN, FKBP4, TG, TNXB, CREM, TLN1, SYNJ1, TUBB2B, FKBP1A, RGR, EPHB1, DUSP12, CCL24, PER2, MC1R, PTH, PPIF, OMA1, TRAF3, EZH2, RAP2B, SLC9A3, ARL13B, TRPM7,
RP1, PNMA3, TNFRSF10B, OPRM1, H4C6, SERPINA4, ACVR1, HES5, CRB2, B3GAT3, KCNJ11, NDUFS3, LRIT3, PDE6G, PLA2G4A, TCF7L2, DDIT4L, ARHGDIA, C7, NOTCH2, P2RY14, PHGDH, TULP3, BBS1, HLA-DQB1,
PCSK9, MXRA5, PLA2G15, PRELP, TLR7, KRT14, PLOD1, CXCL6, GUSB, TUBB2A, HTR1B, SOX4, KRT19, KLKB1, ANGPT4, PTN, TMEM11, TAGLN, PIK3R4, PSIP1, TRIM32, DRD1, GALK1, TLR1, SEMA3E,
VGF, SLC1A5, AQP8, CASP6, HTR3C, SAP30, KRT7, THSD4, RPAP3, TACR1, KRAS, TUBB, CYP2J2, SPTB, SLC39A13, SLC18A2, GLRX, DLL4, SLC17A8, FGFR1, OTX1, EPB41, NRAS, AR, SLC6A13,
NRXN1, IDO2, S1PR1, AMY2A, COL13A1, GSDMA, NEUROD4, GATA3, AMY1B, ADAMTS5, TRIOBP, ALPP, PFN4, CD28, DCTN1, CTNS, GJB1, GCLM, MLIP, PRPF6, NCF1, GATA4, ITGAV, CTCF, BIRC3,
TMEM9B, AMY2B, GLT8D2, SLC16A7, ERV3-1, LRRC8A, MYO5A, PFN3, KLF7, GRIN2C, ERVFRD-1, STING1, DPM3, DPM1, ABL1, RHOT1, RBPMS2, MPST, P2RY1, FDFT1, IKBKE, CRY1, CRYZ, APCS, DCD,
LCA5, CHEK2, H4C7, GADD45A, JAM2, CXCL13, FHOD1, PPP1R13L, CTSK, RRAD, SNAI2, GJA5, ID3, CTNND2, CLDN7, TXNRD1, ATP1B1, ADAMTS6, ITGAL, EPHB2, ALOX5, DCX, RGS7, YWHAQ, PPIB,
POLG, DAGLA, FGB, BCOR, AQP2, GNA12, PADI4, XPO5, CACNA1E, POMP, ITGB3, LMNA, SHC1, MTNR1B, KIF5A, RAB6A, KLF9, SPG7, PDIA5, NPPB, CD1B, GPR3, ANGPTL4, FLOT1, TRIM44,
CD1A, GPR6, SLC12A2, C2, ADGRL3, CAMK2G, SEMA5A, SLC15A1, DNAJC30, IL4R, HMGA2, CFLAR, B3GALT6, RYR1, IDS, SH2B3, MUC1, IDH1, ADAMTS9, IRF7, SUOX, FOXF1, S100A12, COX4I1, FPR2,
TRADD, IGFBPL1, BBS5, GULP1, GAD2, HBA2, CHRM1, ANGPTL2, GRM1, NPPC, HSPB6, PANK2, ADCY9, CRY2, FMN1, FCGR2B, TUG1, DBH, IMMP1L, MMUT, CYP2B6, DIABLO, KAT2B, CTSL, IGFBP5,
CYP27B1, CDK1, LHPP, VAV1, P2RX2, YY1, NEUROG3, CRIM1, TBX5, PPP3R1, CCR7, TRIM21, PLK1, RGMA, P2RX3, ELAVL1, HMOX2, CDH8, CASP4, GLI1, ZPR1, ALDH1L1, CHRM2, MC4R, ADAM12,
RGS5, MT2A, ADRA1D, CEL, PKD1, SDHC, S1PR3, EPRS1, HPX, MEF2C, CABP4, HRH3, FRMD6, ZIC1, RBP1, CHRD, HNF1A, SRXN1, BMPR2
